Organism: Homo sapiens
Source: Probes & Drugs

Targets (7):
- GRIN1 (glutamate ionotropic receptor NMDA type subunit 1): biochemical pActivity 5.47
- GRIN2A (glutamate ionotropic receptor NMDA type subunit 2A): biochemical pActivity 5.47
- GRIN2B (glutamate ionotropic receptor NMDA type subunit 2B): biochemical pActivity 5.47
- GRIN2C (glutamate ionotropic receptor NMDA type subunit 2C): biochemical pActivity 5.47
- GRIN2D (glutamate ionotropic receptor NMDA type subunit 2D): biochemical pActivity 5.47
- GRIN3A (glutamate ionotropic receptor NMDA type subunit 3A): biochemical pActivity 5.47
- GRIN3B (glutamate ionotropic receptor NMDA type subunit 3B): biochemical pActivity 5.47

Compound: LEVOMETHORPHAN
